Disease: cataract 21 multiple types
Species: Rattus norvegicus
Database: Rat Genome Database disease ontology annotations
Description: A cataract that has material basis in heterozygous mutation in the MAF gene on chromosome 16q23.
Identifier: DOID:0110256
Synonyms: cataract 21 multiple types, with or without microcornea; CCA4; congenital cataract, cerulean type, 4; CTRCT21; pulverulent cataract, juvenile-onset
Parent terms: is a autosomal dominant disease; is a cataract
Evidence codes: ISO sequence orthology; ISS sequence or structural similarity

Genes annotated directly (1):
- Maf (MAF bZIP transcription factor): ISO from CTD; ISO from OMIM; ISO from ClinVar PMID:25064449; 1 more
